Organism: Candida tropicalis MYA-3404
Source: Gene Ontology annotations
Aspect: biological process
Evidence codes: IEA electronic annotation

Genes annotated directly (3):
- HAK1 (Hak1p): acts upstream of or within, IEA
- TOK1 (Tok1p): acts upstream of or within, IEA
- TRK1 (Trk1p): acts upstream of or within, IEA

Further genes annotated to more specific terms (1):
- CNH1 (Cnh1p)

GO term: potassium ion transmembrane transport
A process in which a potassium ion is transported from one side of a membrane to the other.
Identifier: GO:0071805
Synonyms: potassium ion membrane transport
Parent terms: is a potassium ion transport; is a monoatomic cation transmembrane transport
Child terms with annotated genes: potassium ion export across plasma membrane (1); potassium ion import across plasma membrane (1)
